Organism: Saccharomyces cerevisiae S288C
Source: Saccharomyces Genome Database phenotype annotations

Genes whose perturbation gives this phenotype (1):
- SSL2 (TFIIH/NER complex ATPase/helicase subunit SSL2): reduction of function, classical genetics PMID:15141027

Phenotype: viable (doxorubicin)
Parent terms: is a viable
